# Cerebral visual impairment

Organism: Homo sapiens
Source: Human Phenotype Ontology gene annotations

A form of loss of vision caused by damage to the visual cortex rather than a defect in the eye.

Genes with this phenotype in their diseases (204):
- ADA2: Sneddon syndrome (ORPHA:820, occasional)
- ADARB1: neurodevelopmental disorder with hypotonia, microcephaly, and seizures (OMIM:618862, 3/4)
- ADNP: Helsmoortel-Van der Aa syndrome (ORPHA:404448, occasional)
- AFF3: KINSSHIP syndrome (OMIM:619297, 1/18)
- AFG2A: microcephaly-intellectual disability-sensorineural hearing loss-epilepsy-abnormal muscle tone syndrome (OMIM:616577, 9/13); Microcephaly-intellectual disability-sensorineural hearing loss-epilepsy-abnormal muscle tone syndrome (ORPHA:457351, frequent)
- AFG2B: neurodevelopmental disorder with hearing loss and spasticity (OMIM:619616, 15/25)
- AHDC1: AHDC1-related intellectual disability-obstructive sleep apnea-mild dysmorphism syndrome (ORPHA:412069, occasional); AHDC1-related intellectual disability - obstructive sleep apnea - mild dysmorphism syndrome (OMIM:615829, 4/19)
- AMPD2: pontocerebellar hypoplasia type 9 (OMIM:615809, 5/8)
- ARHGDIA: nephrotic syndrome, type 8 (OMIM:615244)
- ARPC4: developmental delay, language impairment, and ocular abnormalities (OMIM:620141, 2/7)
- ASNS: congenital microcephaly - severe encephalopathy - progressive cerebral atrophy syndrome (OMIM:615574, 1/1)
- ATN1: congenital hypotonia, epilepsy, developmental delay, and digital anomalies (OMIM:618494, 4/8)
- BORCS8: neurodegeneration, infantile-onset, with optic atrophy and brain abnormalities (OMIM:620987, 2/2)
- BRAF: cardiofaciocutaneous syndrome 1 (OMIM:115150, 2/17)
- BRAT1: neonatal-onset encephalopathy with rigidity and seizures (OMIM:614498, 1/2)
- CACNA1B: neurodevelopmental disorder with seizures and nonepileptic hyperkinetic movements (OMIM:618497, 3/6)
- CACNA1D: aldosterone-producing adenoma with seizures and neurological abnormalities (OMIM:615474, 1/2); Primary hyperaldosteronism-seizures-neurological abnormalities syndrome (ORPHA:369929, frequent)
- CACNA1E: developmental and epileptic encephalopathy, 69 (OMIM:618285)
- CACNA1I: neurodevelopmental disorder with speech impairment and with or without seizures (OMIM:620114, 3/6)
- CACNA2D1: developmental and epileptic encephalopathy 110 (OMIM:620149, 2/2)
- CAMSAP1: cortical dysplasia, complex, with other brain malformations 12 (OMIM:620316, 6/6)
- CC2D2A: Joubert syndrome 9 (OMIM:612285, 2/20)
- CCDC47: trichohepatoneurodevelopmental syndrome (OMIM:618268, 3/3)
- CCT3: neurodevelopmental disorder with speech or visual impairment and brain hypomyelination (OMIM:621034, 1/1)
- CDKL5: developmental and epileptic encephalopathy, 2 (OMIM:300672); CDKL5-deficiency disorder (ORPHA:505652, frequent)
- CDON: Midline interhemispheric variant of holoprosencephaly (ORPHA:93926, frequent); Lobar holoprosencephaly (ORPHA:93924, occasional); Alobar holoprosencephaly (ORPHA:93925, frequent); 1 more
- CEP85L: lissencephaly 10 (OMIM:618873, 2/13); Posterior-predominant lissencephaly-broad flat pons and medulla-midline crossing defects syndrome (ORPHA:572013, occasional)
- CERT1: intellectual disability, autosomal dominant 34 (OMIM:616351, 1/3)
- CHD3: Snijders Blok-Campeau syndrome (OMIM:618205, 3/33)
- CHKA: neurodevelopmental disorder with microcephaly, movement abnormalities, and seizures (OMIM:620023, 1/6)
- CHMP1A: pontocerebellar hypoplasia type 8 (OMIM:614961, 2/6)
- CLCN4: intellectual disability, X-linked 49 (OMIM:300114, very rare); CLCN4-related X-linked intellectual disability syndrome (ORPHA:485350, occasional)
- CLCN6: neuronal ceroid lipofuscinosis 15 (OMIM:619173, 1/3)
- CLP1: pontocerebellar hypoplasia type 10 (OMIM:615803, 1/2)
- COG5 (component of oligomeric golgi complex 5): COG5-CDG (ORPHA:263487, occasional)
- COL4A2: autosomal recessive brain small vessel disease 2B (OMIM:621414, 1/1)
- COPB2: microcephaly 19, primary, autosomal recessive (OMIM:617800, 2/2)
- COQ4 (coenzyme Q4): neonatal encephalomyopathy-cardiomyopathy-respiratory distress syndrome (OMIM:616276, 5/11)
- COX6B1: mitochondrial complex IV deficiency, nuclear type 7 (OMIM:619051, 1/1)
- CPSF3: neurodevelopmental disorder with microcephaly, hypotonia, nystagmus, and seizures (OMIM:619876, 2/8)
- CRIPTO: Midline interhemispheric variant of holoprosencephaly (ORPHA:93926, frequent); Lobar holoprosencephaly (ORPHA:93924, occasional); Alobar holoprosencephaly (ORPHA:93925, frequent); 1 more
- CRNKL1: progressive microcephaly with simplified gyral pattern and cerebellar hypoplasia (OMIM:621436, 1/2)
- D2HGDH: D-2-hydroxyglutaric aciduria 1 (OMIM:600721, 1/2); D-2-hydroxyglutaric aciduria (ORPHA:79315, occasional)
- DIAPH1: Progressive microcephaly-seizures-cortical blindness-developmental delay syndrome (ORPHA:477814, very frequent); progressive microcephaly-seizures-cortical blindness-developmental delay syndrome (OMIM:616632, 5/5)
- DISP1: Midline interhemispheric variant of holoprosencephaly (ORPHA:93926, frequent); Lobar holoprosencephaly (ORPHA:93924, occasional); Alobar holoprosencephaly (ORPHA:93925, frequent); 1 more
- DLL1: Midline interhemispheric variant of holoprosencephaly (ORPHA:93926, frequent); Lobar holoprosencephaly (ORPHA:93924, occasional); Alobar holoprosencephaly (ORPHA:93925, frequent); 1 more
- DOCK7 (dedicator of cytokinesis 7): developmental and epileptic encephalopathy, 23 (OMIM:615859, 3/3); Early-onset epileptic encephalopathy-cortical blindness-intellectual disability-facial dysmorphism syndrome (ORPHA:411986, frequent)
- DOHH (deoxyhypusine hydroxylase): neurodevelopmental disorder with microcephaly, cerebral atrophy, and visual impairment (OMIM:620066, 1/5)
- DPM1: congenital disorder of glycosylation type 1E (OMIM:608799); DPM1-CDG (ORPHA:79322, occasional)
- DTYMK: neurodegeneration, childhood-onset, with progressive microcephaly (OMIM:619847, 1/2)
- EIF4A2: neurodevelopmental disorder with hypotonia and speech delay, with or without seizures (OMIM:620455, 2/2)
- ELFN1: Dursun-Ozgul neurodevelopmental syndrome (OMIM:621344, 2/8)
- EMC1: Global developmental delay-visual anomalies-progressive cerebellar atrophy-truncal hypotonia syndrome (ORPHA:480898, occasional); cerebellar atrophy, visual impairment, and psychomotor retardation; (OMIM:616875)
- FBXW7: developmental delay, hypotonia, and impaired language (OMIM:620012, 1/35)
- FCSK: congenital disorder of glycosylation with defective fucosylation 2 (OMIM:618324, 1/2)
- FDFT1: squalene synthase deficiency (OMIM:618156, 3/3)
- FDXR: multiple mitochondrial dysfunctions syndrome 9B (OMIM:620887, 2/2)
- FGF12: developmental and epileptic encephalopathy, 47 (OMIM:617166, 1/2)
- FGF8: Midline interhemispheric variant of holoprosencephaly (ORPHA:93926, frequent); Lobar holoprosencephaly (ORPHA:93924, occasional); Alobar holoprosencephaly (ORPHA:93925, frequent); 1 more
- FGFR1: Lobar holoprosencephaly (ORPHA:93924, occasional); Semilobar holoprosencephaly (ORPHA:220386, frequent)
- FH: Fumaric aciduria (ORPHA:24, occasional)
- FLVCR1: neurodevelopmental disorder with microcephaly, absent speech, and hypotonia (OMIM:621060, 8/24)
- FOXH1 (forkhead box H1): Midline interhemispheric variant of holoprosencephaly (ORPHA:93926, frequent); Lobar holoprosencephaly (ORPHA:93924, occasional); Alobar holoprosencephaly (ORPHA:93925, frequent); 1 more
- FOXRED1: mitochondrial complex I deficiency, nuclear type 19 (OMIM:618241, 1/1)
- FTH1: neurodegeneration with brain iron accumulation 9 (OMIM:620669, 1/5)
- GABRA2: developmental and epileptic encephalopathy, 78 (OMIM:618557)
- GABRB1: developmental and epileptic encephalopathy, 45 (OMIM:617153, 1/1)
- GABRB2: developmental and epileptic encephalopathy 92 (OMIM:617829)
- GAS1: Midline interhemispheric variant of holoprosencephaly (ORPHA:93926, frequent); Lobar holoprosencephaly (ORPHA:93924, occasional); Alobar holoprosencephaly (ORPHA:93925, frequent); 1 more
- GLI2: Midline interhemispheric variant of holoprosencephaly (ORPHA:93926, frequent); Lobar holoprosencephaly (ORPHA:93924, occasional); Alobar holoprosencephaly (ORPHA:93925, frequent); 1 more
- GLYCTK: D-glyceric aciduria (ORPHA:941, occasional)
- GNB1: Global developmental delay-neuro-ophthalmological abnormalities-seizures-intellectual disability syndrome (ORPHA:488613, occasional); intellectual developmental disorder, autosomal dominant 42 (OMIM:616973, 3/13)
- GRIK2: neurodevelopmental disorder with impaired language and ataxia and with or without seizures (OMIM:619580, 2/11)
- GRIN1: Bilateral generalized polymicrogyria (ORPHA:208447, frequent); neurodevelopmental disorder with or without hyperkinetic movements and seizures, autosomal dominant (OMIM:614254, very rare)
- GRIN2D (glutamate ionotropic receptor NMDA type subunit 2D): developmental and epileptic encephalopathy, 46 (OMIM:617162, 1/2)
- GRM7: neurodevelopmental disorder with seizures, hypotonia, and brain imaging abnormalities (OMIM:618922, 3/11)
- GTPBP2: Jaberi-Elahi syndrome (OMIM:617988, 2/2)
- H3-3A: Bryant-Li-Bhoj neurodevelopmental syndrome 1 (OMIM:619720, 1/33)
- HECW2: neurodevelopmental disorder with hypotonia, seizures, and absent language (OMIM:617268, 3/7)
- HK1: neurodevelopmental disorder with visual defects and brain anomalies (OMIM:618547, 1/7)
- IDH2: D-2-hydroxyglutaric aciduria (ORPHA:79315, occasional)
- INPP4A: neurodevelopmental disorder with growth impairment, quadriparesis, and poor or absent speech (OMIM:621354, 5/5)
- ITPR1 (inositol 1,4,5-trisphosphate receptor type 1): spinocerebellar ataxia type 29 (OMIM:117360, 1/1)
- KAT6A: KAT6-related intellectual disability-craniofacial anomalies-cardiac defects syndrome (ORPHA:457193, frequent); autosomal dominant intellectual disability-craniofacial anomalies-cardiac defects syndrome (OMIM:616268)
- KIF1A: intellectual disability, autosomal dominant 9 (OMIM:614255, occasional)
- KIF5A: myoclonus, intractable, neonatal (OMIM:617235, 1/2)
- KMT2B: intellectual developmental disorder, autosomal dominant 68 (OMIM:619934, 1/9)
- KRAS (KRas proto-oncogene, GTPase): cardiofaciocutaneous syndrome 1 (OMIM:115150, 2/17)
- LMNB1: microcephaly 26, primary, autosomal dominant (OMIM:619179, 3/7)
- MACF1: lissencephaly 9 with complex brainstem malformation (OMIM:618325, 2/7); Posterior-predominant lissencephaly-broad flat pons and medulla-midline crossing defects syndrome (ORPHA:572013, occasional)
- MAP2K1: cardiofaciocutaneous syndrome 1 (OMIM:115150, 2/17)
- MAP2K2 (mitogen-activated protein kinase kinase 2): cardiofaciocutaneous syndrome 1 (OMIM:115150, 2/17)
- MT-CO1: MELAS syndrome (OMIM:540000)
- MT-CO2: MELAS syndrome (OMIM:540000)
- MT-CO3: MELAS syndrome (OMIM:540000)
- MT-CYB: MELAS syndrome (OMIM:540000)
- MT-ND1: MELAS syndrome (OMIM:540000)
- MT-ND5: MELAS syndrome (OMIM:540000)
- MT-ND6: MELAS syndrome (OMIM:540000)
- MT-TC: MELAS syndrome (OMIM:540000)
- MT-TF: MELAS syndrome (OMIM:540000)
- MT-TH (mitochondrially encoded tRNA histidine): MELAS syndrome (OMIM:540000)
- MT-TK: MELAS syndrome (OMIM:540000)
- MT-TL1: MELAS syndrome (OMIM:540000)
- MT-TL2 (mitochondrially encoded tRNA leucine 2 (CUN)): MELAS syndrome (OMIM:540000)
- MT-TQ: MELAS syndrome (OMIM:540000)
- MT-TS1: MELAS syndrome (OMIM:540000)
- MT-TS2: MELAS syndrome (OMIM:540000)
- MT-TV: MELAS syndrome (OMIM:540000)
- MT-TW: MELAS syndrome (OMIM:540000)
- MTHFS: neurodevelopmental disorder with microcephaly, epilepsy, and hypomyelination (OMIM:618367, 1/2)
- NADK2 (NAD kinase 2, mitochondrial): progressive encephalopathy with leukodystrophy due to DECR deficiency (OMIM:616034, 1/1); Progressive encephalopathy with leukodystrophy due to DECR deficiency (ORPHA:431361, frequent)
- NAGA: alpha-N-acetylgalactosaminidase deficiency type 1 (OMIM:609241); Alpha-N-acetylgalactosaminidase deficiency type 1 (ORPHA:79279, very frequent)
- NARS2: combined oxidative phosphorylation defect type 24 (OMIM:616239)
- NDC1: neurodevelopmental disorder with achalasia, polyneuropathy, and alacrima (OMIM:621328, 1/1)
- NDUFAF1: mitochondrial complex I deficiency, nuclear type 11 (OMIM:618234, 1/1)
- NEDD4L: periventricular nodular heterotopia 7 (OMIM:617201, 1/7)
- NEUROD2: developmental and epileptic encephalopathy, 72 (OMIM:618374, 1/2)
- NODAL: Midline interhemispheric variant of holoprosencephaly (ORPHA:93926, frequent); Lobar holoprosencephaly (ORPHA:93924, occasional); Alobar holoprosencephaly (ORPHA:93925, frequent); 1 more
- NR2F1: Optic atrophy-intellectual disability syndrome (ORPHA:401777, occasional); Bosch-Boonstra-Schaaf optic atrophy syndrome (OMIM:615722, 5/6)
- NUS1: congenital disorder of glycosylation, type Iaa (OMIM:617082, 1/1)
- PARS2 (prolyl-tRNA synthetase 2, mitochondrial): developmental and epileptic encephalopathy, 75 (OMIM:618437)
- PDSS2: coenzyme Q10 deficiency, primary, 3 (OMIM:614652, 1/1)
- PET100: mitochondrial complex IV deficiency, nuclear type 12 (OMIM:619055, 1/10)
- PGAP1: intellectual disability, autosomal recessive 42 (OMIM:615802, 2/2)
- PHGDH: 3-phosphoglycerate dehydrogenase deficiency, infantile/juvenile form (ORPHA:79351, occasional)
- PIGA: NEURODEVELOPMENTAL DISORDER WITH EPILEPSY AND HEMOCHROMATOSIS (OMIM:301072, 4/6); multiple congenital anomalies-hypotonia-seizures syndrome 2 (OMIM:300868, 3/3)
- PIGP: developmental and epileptic encephalopathy, 55 (OMIM:617599)
- PIGQ: developmental and epileptic encephalopathy, 77 (OMIM:618548, 1/1)
- PIGS: glycosylphosphatidylinositol biosynthesis defect 18 (OMIM:618143, 3/4)
- PIGT: multiple congenital anomalies-hypotonia-seizures syndrome 3 (OMIM:615398, 4/4); Intellectual disability-seizures-hypophosphatasia-ophthalmic-skeletal anomalies syndrome (ORPHA:369837, very frequent)
- PIGU: glycosylphosphatidylinositol biosynthesis defect 21 (OMIM:618590, 3/5)
- PIGY: hyperphosphatasia with impaired intellectual development syndrome 6 (OMIM:616809, 2/2)
- PLCH1: Alobar holoprosencephaly (ORPHA:93925, frequent)
- POGZ (pogo transposable element derived with ZNF domain): intellectual disability-microcephaly-strabismus-behavioral abnormalities syndrome (OMIM:616364, 3/8)
- POLG: mitochondrial DNA depletion syndrome 4a (OMIM:203700, 3/3); Autosomal dominant progressive external ophthalmoplegia (ORPHA:254892, very rare)
- POLG2: progressive external ophthalmoplegia with mitochondrial DNA deletions, autosomal dominant 4 (OMIM:610131, occasional); Autosomal dominant progressive external ophthalmoplegia (ORPHA:254892, very rare)
- POLR3GL: short stature, oligodontia, dysmorphic facies, and motor delay (OMIM:619234, 1/3)
- PPP2R1A: Houge-Janssens syndrome 2 (OMIM:616362, 2/5); Houge-Janssens syndrome type 2 (ORPHA:457284, frequent)
- PPP2R5C: Houge-Janssens syndrome 4 (OMIM:621185, 2/26)
- PPP3CA: developmental and epileptic encephalopathy 91 (OMIM:617711, 2/6)
- PRUNE1: PRUNE1-related neurological syndrome (ORPHA:544469, occasional)
- PSMD12: Stankiewicz-Isidor syndrome (OMIM:617516, 1/3)
- PTCH1 (patched 1): Midline interhemispheric variant of holoprosencephaly (ORPHA:93926, frequent); Lobar holoprosencephaly (ORPHA:93924, occasional); Alobar holoprosencephaly (ORPHA:93925, frequent); 1 more
- PUM1: neurodevelopmental disorder with motor abnormalities, seizures, and facial dysmorphism (OMIM:620719, 1/1)
- PYCR2: PYCR2-related microcephaly-progressive leukoencephalopathy (ORPHA:481152, occasional)
- RAB18: Warburg micro syndrome 3 (OMIM:614222, 8/12); Micro syndrome (ORPHA:2510, very frequent)
- RAB3GAP1: Micro syndrome (ORPHA:2510, very frequent)
- RAB3GAP2 (RAB3 GTPase activating non-catalytic protein subunit 2): Micro syndrome (ORPHA:2510, very frequent)
- RALGAPA1 (Ral GTPase activating protein catalytic subunit alpha 1): neurodevelopmental disorder with hypotonia, neonatal respiratory insufficiency, and thermodysregulation (OMIM:618797, 2/4)
- RERE: neurodevelopmental disorder with or without anomalies of the brain, eye, or heart (OMIM:616975, 1/1); RERE-related neurodevelopmental syndrome (ORPHA:494344, occasional)
- RNF13: developmental and epileptic encephalopathy, 73 (OMIM:618379, 3/3); RNF13-related severe early-onset epileptic encephalopathy (ORPHA:544503, frequent)
- RNU2-2: developmental and epileptic encephalopathy 119 (OMIM:621304, 2/2)
- RRM2B: Autosomal dominant progressive external ophthalmoplegia (ORPHA:254892, very rare)
- SCN1A: developmental and epileptic encephalopathy, 6A (OMIM:607208)
- SCN3A (sodium voltage-gated channel alpha subunit 3): developmental and epileptic encephalopathy, 62 (OMIM:617938, 1/6)
- SELENOI: spastic paraplegia 81, autosomal recessive (OMIM:618768, 1/4)
- SEPSECS: Pontocerebellar hypoplasia type 2 (ORPHA:2524, occasional)
- SHANK3: Phelan-McDermid syndrome (OMIM:606232, 6%)
- SHH: Midline interhemispheric variant of holoprosencephaly (ORPHA:93926, frequent); Lobar holoprosencephaly (ORPHA:93924, occasional); Alobar holoprosencephaly (ORPHA:93925, frequent); 1 more
- SIX3: Midline interhemispheric variant of holoprosencephaly (ORPHA:93926, frequent); Lobar holoprosencephaly (ORPHA:93924, occasional); Alobar holoprosencephaly (ORPHA:93925, frequent); 1 more
- SLC25A1: D,L-2-hydroxyglutaric aciduria (OMIM:615182, occasional)
- SLC25A19: Amish lethal microcephaly (OMIM:607196, 1/1)
- SLC25A4: Autosomal dominant progressive external ophthalmoplegia (ORPHA:254892, very rare)
- SLC31A1: neurodegeneration and seizures due to copper transport defect (OMIM:620306, 2/2)
- SLC35A2: SLC35A2-CDG (ORPHA:356961, frequent)
- SMC1A: Semilobar holoprosencephaly (ORPHA:220386, frequent)
- SNRPN (small nuclear ribonucleoprotein polypeptide N): Prader-Willi syndrome due to translocation (ORPHA:177907, occasional)
- SON: ZTTK syndrome (OMIM:617140); ZTTK syndrome (ORPHA:500150, occasional)
- SPTBN4: neurodevelopmental disorder with hypotonia, neuropathy, and deafness (OMIM:617519)
- ST3GAL5: GM3 synthase deficiency (OMIM:609056)
- STAG2: Alobar holoprosencephaly (ORPHA:93925, frequent); Semilobar holoprosencephaly (ORPHA:220386, frequent)
- STIL: Midline interhemispheric variant of holoprosencephaly (ORPHA:93926, frequent); Lobar holoprosencephaly (ORPHA:93924, occasional); Alobar holoprosencephaly (ORPHA:93925, frequent); 1 more
- SUOX: isolated sulfite oxidase deficiency (OMIM:272300, 1/1)
- SV2A: developmental and epileptic encephalopathy 113 (OMIM:620772, 1/2)
- TANGO2: Recurrent metabolic encephalomyopathic crises-rhabdomyolysis-cardiac arrhythmia-intellectual disability syndrome (ORPHA:480864, occasional)
- TBC1D20: Micro syndrome (ORPHA:2510, very frequent)
- TBC1D32: Alsahan-Harris syndrome (OMIM:621307, 1/1)
- TBCK: hypotonia, infantile, with psychomotor retardation and characteristic facies 3 (OMIM:616900, 6/12)
- TELO2: TELO2-related intellectual disability-neurodevelopmental disorder (OMIM:616954, 4/6); TELO2-related intellectual disability-neurodevelopmental disorder (ORPHA:488642, frequent)
- TGIF1: Midline interhemispheric variant of holoprosencephaly (ORPHA:93926, frequent); Lobar holoprosencephaly (ORPHA:93924, occasional); Alobar holoprosencephaly (ORPHA:93925, frequent); 1 more
- TIMM8A: deafness dystonia syndrome (OMIM:304700); Mohr-Tranebjaerg syndrome (ORPHA:52368, occasional)
- TMEM237: Joubert syndrome 14 (OMIM:614424, 2/19)
- TMEM53: craniotubular dysplasia, Ikegawa type (OMIM:619727, 1/5)
- TMEM63B: developmental and epileptic encephalopathy 118 (OMIM:621250, 7/7)
- TRA2B: Ramond-Elliott neurodevelopmental syndrome (OMIM:621421, 3/10)
- TRAF7: cardiac, facial, and digital anomalies with developmental delay (OMIM:618164, 1/7)
- TRAPPC12: Early-onset progressive encephalopathy-hearing loss-pons hypoplasia-brain atrophy syndrome (ORPHA:500144, frequent); early-onset progressive encephalopathy-hearing loss-pons hypoplasia-brain atrophy syndrome (OMIM:617669, 2/3)
- TRAPPC2L: encephalopathy, progressive, early-onset, with episodic rhabdomyolysis (OMIM:618331, 2/2)
- TSEN15: Pontocerebellar hypoplasia type 2 (ORPHA:2524, occasional)
- TSEN2: pontocerebellar hypoplasia type 2B (OMIM:612389, 2/2); Pontocerebellar hypoplasia type 2 (ORPHA:2524, occasional)
- TSEN34: Pontocerebellar hypoplasia type 2 (ORPHA:2524, occasional)
- TSEN54: Pontocerebellar hypoplasia type 2 (ORPHA:2524, occasional)
- TTI1: neurodevelopmental disorder with microcephaly and movement abnormalities (OMIM:620445, 1/11)
- TUBGCP2: pachygyria, microcephaly, developmental delay, and dysmorphic facies, with or without seizures (OMIM:618737, 1/5)
- TWNK: Autosomal dominant progressive external ophthalmoplegia (ORPHA:254892, very rare)
- UGGT1: Congenital disorder of glycosylation, type IICC (OMIM:621381, 1/9)
- UNC13A: neurodevelopmental disorder with speech delay, movement abnormalities, and seizures (OMIM:621456, 1/1)
- VAMP2 (vesicle associated membrane protein 2): neurodevelopmental disorder with hypotonia and autistic features with or without hyperkinetic movements (OMIM:618760, 3/5)
- VPS11: leukodystrophy, hypomyelinating, 12 (OMIM:616683); VPS11-related autosomal recessive hypomyelinating leukodystrophy (ORPHA:466934, very frequent)
- VPS51: pontocerebellar hypoplasia, type 13 (OMIM:618606, 1/1)
- WSB2: Luo-Agrawal neurodevelopmental syndrome (OMIM:621552, 1/5)
- YIF1B: Kaya-Barakat-Masson syndrome (OMIM:619125, 1/6)
- ZIC2: Midline interhemispheric variant of holoprosencephaly (ORPHA:93926, frequent); Lobar holoprosencephaly (ORPHA:93924, occasional); Alobar holoprosencephaly (ORPHA:93925, frequent); 1 more

Identifier: HP:0100704
Synonyms: Cortical blindness; Cortical visual impairment; Cortical/cerebral visual impairment; CVI
Parent terms: is a Visual impairment
